# RL

Organism: Homo sapiens
Source: Harmonizome dataset CCLE Cell Line Gene CNV Profiles
Set type: cell line
Association: gene-cell line associations by copy number variation of gene across cell lines
Measurement: copy number variation by microarray

High copy number (166):
DNAJC3, DZIP1, CLDN10, MIR4417, MIR4689, SMARCC1, LINC00351, TNIP2, ESPN, HES2, MIR4252, RNU6-69P, SLITRK6, LRRIQ3, FAM193A, RPL22, ACOT7, GPR153, HES3, CHD5, RNF207, ICMT, NPHP4, KCNAB2, MYO18B,
ATP8B1, SLITRK5, MIR4500, MIR4500HG, LINC00433, GPR180, LINC00353, UTS2, VAMP3, PER3, GXYLT1, CLDN10-AS1, CTAGE11P, DCT, TGDS, SOX21, TNFRSF9, PARK7, ERRFI1, GPC6-AS2, ZCRB1, PPHLN1, PRICKLE1, YAF2, AJAP1,
ABCC4, NOL9, PLEKHG5, TAS1R1, TNFRSF25, ZBTB48, PHF13, THAP3, KLHL21, DNAJC11, TBC1D4, MIR4632, LINC00559, DRAXIN, FBXO6, MAD2L2, FBXO2, DISP3, ZNF658, ANGPTL7, MTOR-AS1, UBIAD1, CFAP107, AADACL4, PRAMEF12,
AADACL3, SLC45A1, DHRS3, GPC5-AS1, PLOD1, MIIP, MFN2, UNC5D, TNFRSF8, KIAA2013, AGTRAP, MTHFR, RNU6-48P, TNFRSF1B, FBXO44, MTOR, SRM, EXOSC10, TWF1, PUS7L, IRAK4, ADAMTS20, PRAMEF1, MIR622, NPPA-AS1,
NPPA, NPPB, CLCN6, VPS13D, PRAMEF11, KLF12, TMEM117, LINC00410, TRIM49, LINC00379, FHIT, MIR19B1, MIR18A, MIR19A, MIR17HG, MIR20A, MIR17, MIR92A1, CFAP99, CAMTA1, RNF4, GPC5, HAUS3, MIR4800, MXD4,
ZFYVE28, TMED11P, RNF212, CTBP1-DT, LOC100130872, CTBP1, TMEM175, GAK, SPON2, IDUA, DGKQ, UVSSA, CRIPAK, PIGG, ATP5ME, FGFRL1, SLC26A1, ZNF721, ZNF141, ZNF876P, ASPNAT, MAEA, PCGF3, MYL5, SLC49A3,
PDE6B, HNRNPCL2, LETM1, SLBP, TMEM129, FAM53A, ZNF732, NELFA, MIR943, SCARNA22, NICOL1, POLN, SYT15, NSD2, LOC100129917, GPRIN2

Low copy number (684):
ZIC2, NCAPH, ZIC5, SNTA1, CDK5RAP1, KLK15, ZNF341, CHMP4B, PXMP4, SMG7, APOBEC4, NCF2, SMG7-AS1, ARPC5, TFPT, VSTM1, LENG1, PRPF31, CNOT3, MIR516B1, MIR373, MIR517C, MIR372, MIR371B, MIR371A,
MIR518A2, MIR518E, MIR519A1, MIR516A1, MIR520H, MIR527, MIR521-1, MIR522, LILRA1, LILRA2, LILRB1, TSEN34, LILRP2, LAIR2, KIR3DX1, LAIR1, LILRB5, LILRA4, CDC42EP5, LENG9, TTYH1, LENG8, TARM1, ITK, C20orf144,
E2F1, ACTL10, NECAB3, EIF2S2, HMGB3P1, RALY, MIR4755, ACSS2, TP53INP2, MAP1LC3A, ASIP, NCOA6, MIR499B, MYH7B, EDEM2, MIR499A, GSS, MIR644A, TRPC4AP, DYNLRB1, PIGU, AHCY, PCCA, IL20RB, LOC729506,
NLRP4, LAMC1, NLRP13, MIR4752, LILRB2, CACNG6, RGL1, MIR498, MIR512-2, MIR512-1, MIR1323, MIR1283-1, MIR519E, MIR525, MIR523, MIR519C, MIR519D, MIR515-1, MIR515-2, MIR521-2, MIR518F, MIR518B, MIR520A, MIR520C, MIR518C,
MIR517A, MIR526B, MIR520B, MIR520E, MIR526A1, MIR520F, MIR524, MIR519B, MIR516B2, MIR526A2, NDUFA3, TMC4, OSCAR, HNRNPA1P10, MYADM, ANO10, MBOAT7, NLRP12, MIR518D, MIR518A1, MIR1283-2, MIR516A2, MIR519A2, LILRA5, MEIS3,
CBFA2T2, RASIP1, MAMSTR, IZUMO1, FUT1, FGF21, KCNJ14, CYTH2, BRSK1, HSPBP1, PPP6R1, TMEM86B, PTPRH, NTN5, DBP, CA11, SPHK2, RPL18, LMTK3, MSL2, ITCH, NCR1, FCAR, SBK3, SBK2,
SSC5D, ZNF628, ZNF784, NAT14, ISOC2, SHISA7, ZNF865, ZNF524, FIZ1, ZNF579, IL11, GARIN5B, KMT5C, COX6B2, TMEM190, INAFM1, CPT1C, ADM5, MIR5088, PRMT1, IRF3, BCL2L12, SCAF1, RCN3, NOSIP,
RRAS, PRRG2, PRR12, DKKL1, FLT3LG, ALDH16A1, PIH1D1, MIR150, RPS11, SNORD35B, SNORD35A, RPL13A, SNORD32A, SNORD33, SNORD34, SMIM17, GFY, SLC17A7, PTH2, FCGRT, ZNF470, ZNF71, CD37, TEAD2, MIR4749,
PTOV1, PTOV1-AS1, MIR4751, TBC1D17, MIR4750, DPRX, LAMC2, PPP1R12C, EPS8L1, MIR520G, MIR520D, MIR517B, MIR4324, SLC6A16, LILRB4, NAPA-AS1, KPTN, NAPA, SLC8A2, SELENOW, EMP3, TPRX1, TMEM143, ODAD1, ZNF114,
SNORD23, NOP53, CARD8-AS1, ZNF541, HSD17B14, BCAT2, CABP5, PLA2G4C, SYNGR4, KDELR1, TMEM150B, SYT5, DNAAF3, SPACA4, SACK1E, SLC35G2, NCK1, PPP2R3A, UBE2S, EPN1, ZNF580, RPL28, ZNF581, CCDC106, TMEM238,
KIF11, CCDC9, TSKS, ZNF813, GALP, ZNF835, KASH5, SIGLEC16, ZFP28, FUZ, MED25, AP2A1, ZIM2, PEG3-AS1, PEG3, MIMT1, AKT1S1, CACNG7, CACNG8, MIR935, TNNI3, NLRP5, TPM3P9, NLRP8, PLEKHA4,
PPP1R15A, SNAR-G1, RUVBL2, SNAR-G2, C19orf73, CGB8, NTF4, CGB1, CGB7, CGB3, LIN7B, LHB, CGB2, SNRNP70, KCNA7, CGB5, TULP2, C5AR1, C5AR2, EHD2, BICRA, CRX, ELSPBP1, JOSD2, LRRC4B,
ASPDH, SYT3, GARIN5A, EMC10, POLD1, SPIB, NR1H2, NAPSA, NAPSB, KCNC3, MYH14, SIGLEC11, SULT2B1, U2AF2, NLRP9, LOC284379, ZSCAN5B, ZNF787, ZNF444, ZNF582-DT, ZNF583, ZNF667-AS1, ZNF471, ZSCAN5A, PNKP,
MYBPC2, FTL, ZNF808, GYS1, DHDH, RPS9, CARD8, ZNF17, VN1R1, ZNF749, NLRP7, ZNF845, VN1R4, FAM90A27P, BIRC8, SULT2A1, SNAR-C3, SNAR-C4, CLEC11A, GPR32, SNORD88C, KIR3DL3, BSPH1, IZUMO2, SNAR-B2,
SNAR-B1, SNAR-D, LINC01122, SH2D3A, GPR108, TRIP10, GTF2F1, KHSRP, MIR3940, ZNF320, ZNF321P, ZNF805, AURKC, ZNF460, ZNF473, GP6, ZNF331, ZNF542P, ZNF701, ZNF667, ZNF137P, ZNF611, ZNF600, TNNT1, ZNF761,
ZNF534, ZNF616, ZNF880, ZNF528, MIR643, ZNF610, ZNF836, PPP2R1A, NUCB1, NMNAT2, ZNF347, VN1R2, DHX34, ZNF256, ZNF772, ZNF416, ZIK1, ZNF530, ZNF134, ZNF547, TRAPPC2B, ZNF543, ZNF548, ZNF304, KLK3,
ZNF550, ZNF586, ZNF549, FKBP1AP1, ZNF776, HAS1, MIR125A, MIR99B, MIRLET7E, SPACA6, FPR1, FPR2, CSTB, RRP1, LOC284837, RRP1B, PDXK, SHANK1, C19orf48P, ACP4, SNORD88A, SNORD88B, KLK5, SIGLEC7, SIGLEC9,
KLK9, KLK14, KLK8, KLK11, KLK10, KLK12, CTU1, KLK13, KLKP1, KLK4, SIGLEC17P, CD33, IGLON5, SIGLECL1, LINC01530, ZNF175, VSIG10L, CLDND2, C19orf84, ETFB, NKG7, LIM2, SIGLEC8, CEACAM18, SIGLEC6,
LOC100129083, SIGLEC10, C19orf81, GRWD1, ZNF765, H2BW1, ERVV-1, DUXA, ZIM3, ZNF264, TNFSF14, TUBB4A, C3, SLC25A41, SLC25A23, VAV1, DENND1C, CRB3, ATF5, TRPM4, HRC, ERVV-2, BAX, ZNF480, ZNF766,
ZNF615, ZNF432, ZNF614, ZNF613, ZNF350, PPFIA3, ZNF665, ZNF677, ZNF8, ZNF274, ZNF211, ZSCAN4, ZNF773, ZNF671, ZNF649, AGPAT3, TMEM277P, KLK1, KLK7, KLK6, GRIN2D, ZNF578, IL1RAPL1, USP29, TNFSF9,
CD70, ZNF816-ZNF321P, ZNF816, ZNF702P, TANC1, ZNF587, ZNF415, ZNF160, ZNF418, ZNF544, ZSCAN1, C19orf18, LOC100128398, ZNF154, ZNF551, ZNF552, ZNF577, TRAPPC10, SNAR-F, ZNF525, ZNF582, ZNF473CR, ZNF468, ZNF587B, ZNF814,
ZNF417, ZNF606, FPR3, ZNF329, ZNF135, ZSCAN18, STAG1, HPSE2, RDH13, NOS2, NLRP11, ZNF419, LYRM9, PYY2, PPY2P, SLC13A2, ALDOC, SPAG5, SPAG5-AS1, PIGS, RSKR, UNC119, FOXN1, SIGLEC12, OR51A7,
LGALS9, ZNF83, VRK3, ZNF841, MIR4522, WSB1, NLK, KRT18P55, IFT20, TMEM97, TNFAIP1, SARM1, SLC46A1, VTN, VMA12, SEBOX, MIR4723, SNORD42A, TLCD1, NEK8, SNORD4B, TRAF4, LIG1, POLDIP2, PRKCG,
FUT2BP, MIR4732, MIR451B, MIR451A, MIR144, ERAL1, SUPT6H, RPL23A, PROCA1, RAB34, SNORD4A, SNORD42B, SDF2, BLTP2, NBPF4, GGT7, SNAR-C2, SNAR-C1, SNAR-A12, SNAR-A1, SNAR-A13, SNAR-C5, SNAR-A2, TBC1D3P5, DHRS13,
FLOT2, PHF12, SLC25A18, RFPL4A, CRYBA1, PIPOX, MYO18A, FAM222B, CLYBL, CORO6, ABHD15, GIT1, TP53I13, ZNF28, SEZ6, ALG12, FUT2, ANKRD13B, NUFIP2, LILRB3, LILRA6, BLMH, MIR423, MIR3184, SLC6A4,
NSRP1, GOSR1, TBC1D29P, MIR4523, TIMM23, KIR3DL2, TMIGD1, CPD, KSR1, SH3GL1P2, KLK2, NUP62, IL4I1, MIR4754, ZNF497, A1BG-AS1, A1BG, ZNF837, EPHB1, EFCAB5, ZNF324B, CRLF3, ZNF446, SLC27A5, RPS5,
LOC646862, ZNF584, MIR548D2, MIR548AA2, ZSCAN22, LRRC37BP1, ZNF324, DEFB131A, TAOK1, SSH2, ZBTB45, PRKG1, CFAP210, PHOSPHO2, PPIG, KLHL23, METTL5, SSB, UBR3, SIGLEC5, TEFM, CERS6-AS1, SPC25, DHRS9, FASTKD1,
KLHL41, BBS5, PHOSPHO2-KLHL23, SCN7A, B3GALT1, ADAP2, DPRXP4, ATAD5, G6PC2
